# muscle cell fate specification (GO:0042694)

Organism: Drosophila melanogaster
Source: FlyEnrichr library GO Biological Process GeneRIF Predicted zscore
Set type: genes predicted for the term from their co-expression with genes already linked to it

Genes (16):
Akap200, aop, arm, chic, CycY, drk, Git, hyx, Lam, Pabp2, Pp1-87B, Psn, spi, Su(var)205, Traf4, Vang
